MSL2 (Homo sapiens): relations recorded in curated interaction databases

MSL2 interacts with APOBEC3B (BioGRID) [PMID 28608964]; CDK9 (BioGRID) [PMID 24837678]; CIAO2B (BioGRID) [PMID 23891004]; CIC (BioGRID) [PMID 29844126]; ESR1 (IntAct/BioGRID) [PMID 31527615]; ESR2 (BioGRID) [PMID 29509190]; H2AC18 (BioGRID) [PMID 21726816]; H2AC19 (BioGRID) [PMID 21726816]; H2AC20 (BioGRID) [PMID 21726816]; H2BC21 (BioGRID) [PMID 21726816, 24837678, 35271311]; H3C13 (BioGRID) [PMID 21726816]; H3C14 (BioGRID) [PMID 21726816]; H3C15 (BioGRID) [PMID 21726816]; H4C1 (BioGRID) [PMID 21726816, 30804502]; H4C11 (BioGRID) [PMID 21726816, 30804502]; H4C12 (BioGRID) [PMID 21726816, 30804502]; H4C13 (BioGRID) [PMID 21726816, 30804502]; H4C14 (BioGRID) [PMID 21726816, 30804502]; H4C15 (BioGRID) [PMID 21726816, 30804502]; H4C16 (BioGRID) [PMID 21726816, 30804502]; H4C2 (BioGRID) [PMID 21726816, 30804502]; H4C3 (BioGRID) [PMID 21726816, 30804502]; H4C4 (BioGRID) [PMID 21726816, 30804502]; H4C5 (BioGRID) [PMID 21726816, 30804502]; H4C6 (BioGRID) [PMID 21726816, 30804502].
MSL2 interacts with H4C8 (BioGRID) [PMID 21726816, 30804502]; H4C9 (BioGRID) [PMID 21726816, 30804502]; HBA1 (IntAct/BioGRID) [PMID 28514442, 33961781]; HBA2 (IntAct/BioGRID) [PMID 28514442, 33961781]; HBB (IntAct/BioGRID) [PMID 28514442, 33961781]; IGHG2 (IntAct) [PMID 28514442]; KAT8 (IntAct/BioGRID/HPRD) [PMID 16227571, 20479123, 24981860, 28514442, 33961781]; MMS19 (BioGRID) [PMID 22678362]; MSL1 (IntAct/BioGRID/HPRD) [PMID 16227571, 23084835, 24981860, 28514442, 33961781]; MSL3 (IntAct/BioGRID/HPRD) [PMID 16227571, 24981860, 28514442, 33961781]; NHLRC2 (IntAct/BioGRID) [PMID 30021884]; NUP43 (BioGRID) [PMID 37689310]; PAF1 (BioGRID) [PMID 24837678]; PPP2R5B (BioGRID) [PMID 28514442]; RNF20 (BioGRID) [PMID 24837678]; RNF40 (BioGRID) [PMID 24837678]; TBX5 (BioGRID) [PMID 35182466]; TP53 (BioGRID) [PMID 19033443, 27249653]; TRIM25 (BioGRID) [PMID 29117863]; TRIM8 (IntAct/BioGRID) [PMID 22493164]; UBE2D3 (BioGRID) [PMID 21726816, 24837678]; VHL (BioGRID) [PMID 35205757]; WNK1 (IntAct) [PMID 20936779]; YWHAE (IntAct/BioGRID) [PMID 20936779]; YWHAG (IntAct/BioGRID) [PMID 20936779].
MSL2 interacts with YWHAZ (BioGRID) [PMID 20936779]; YY1 (BioGRID) [PMID 35271311]; ZRANB1 (BioGRID) [PMID 35944360].
MSL2 is in a complex with KANSL1 (CORUM) [PMID 16227571]; KAT8 (IntAct/CORUM) [PMID 14681455, 16227571, 20018852, 22547026]; MSL1 (IntAct/CORUM) [PMID 14681455, 16227571, 20018852, 22547026]; MSL3 (IntAct/CORUM) [PMID 14681455, 16227571, 20018852, 22547026].